Gene set: KMRC20 KIDNEY TenPx02
Species: Homo sapiens
Database: Enrichr library CCLE Proteomics 2020
Set type: proteins with high abundance in a cell line or tissue by mass spectrometry
Resource: https://portals.broadinstitute.org/ccle

Genes (156):
ACADL, ACSL1, ACSM2B, ACTL8, AKR1A1, AKR1B1, AKR1B10, AKR1B15, ANKS6, AOAH, APOL2, ARL6IP1, BCL6, BHMT2, BRI3, C2, CA2, CAPZA2, CDR2, CLDN4, COMMD3-BMI1, CPLANE1, CRISP3, CRYZ, CXXC5,
CYREN, CYRIA, DACH2, DENND4C, DLGAP1, DZIP3, EAF2, EEIG1, EFHD2, ESCO2, ESYT2, EVI2A, FGFRL1, FZD1, GAL3ST1, GAL3ST2, GCNT2, GINM1, GLTPD2, GYPC, HAVCR1, HKDC1, HMOX1, HOGA1, HPD,
IFT38, IPMK, JAK1, KBTBD11, KCNN3, KMO, KMT2C, LACTB2, LCP1, LNPEP, LPCAT1, M6PR, MAMLD1, MET, MFSD8, MT-ATP8, MT1E, NCAPD3, NCAPG2, NEK1, NELL1, NEMP1, NOCT, NPL, NR0B1,
ODAD2, OLFM4, ORAI1, PAG1, PAGE2B, PAX8, PHF20, PIDD1, PKHD1L1, PLCB4, PLCE1, PLEKHA2, PLPP6, PML, PPME1, PPP1R37, PRODH, PRODH2, PRRG1, PRXL2B, PRXL2C, PSAP, PSG1, PSG8, PTGR1,
PYROXD1, RAB18, RACGAP1, RAP1GAP, RARRES2, RBM47, RRAD, RRAGB, RRAGD, SCIN, SCMH1, SETD6, SGIP1, SGK2, SH2D5, SLC12A8, SLC19A2, SLC25A16, SLC2A4RG, SLC35B3, SLC4A4, SLC71A2, SLITRK4, SPP1, SPPL2A,
SQSTM1, STAC, STAC3, STOML1, SULT1C2, SYT13, TBC1D2, TBL1X, TENT5C, TEX9, TMUB1, TMUB2, TNFRSF12A, TNS1, TRAPPC10, TRIM27, TSKU, TTC39A, TYK2, UBE2H, UGT1A3, UGT1A6, UGT1A9, UXS1, WASHC2C,
WDSUB1, ZBTB20, ZNF548, ZNF696, ZNF800, ZXDB
